Zfpm2 (zinc finger protein, multitype 2)
Mus musculus, ChIP-Atlas target genes

Method: ChIP-seq peaks within 1 kb of the transcription start site, averaged over public experiments; at most 1,000 genes are listed

Genes ranked by mean peak score (55):
Pgk1, Rps29, Ttc32, Npm2, Naaa, Hba-a2, Hba-a1, Hspa1l, Hspa1a, Mtmr7, Mylk3, Hspa1b, Oasl1, Zfp949, Ankrd1, Snx1, Ciao2a, Tnni1, Aldoa, Sspn, Spopl, Lrrc10, Myl4, Cdc27, Cd14,
Sgms1, Faf2, Pcbp1, Atp5f1e, Myl2, Phf14, Coxfa4, Mb, Or52n2c, Pin1rt1, Or2y11, Pdzph1, Atf3, Gsta1, Epha3, Crebzf, H2-K1, Fabp3, Cox6a2, Pirt, Spink4, Ablim1, Bod1, Tecrl, Slco1c1,
Mfap3l, Myl3, Lhx9, Amh, Atp2a2
